Organism: Homo sapiens
Source: miEAA, miRPathDB WikiPathways mature

microRNAs (5):
- hsa-miR-675-3p
- hsa-miR-193a-5p
- hsa-miR-5585-3p
- hsa-miR-138-5p
- hsa-miR-7155-5p

microRNA set: Differentiation of white and brown adipocyte
